SMARCC1 (SWI/SNF related BAF chromatin remodeling complex subunit C1) (part 3 of 9)
Homo sapiens, GTRD 20.06

Method: at least one ChIP-seq meta-cluster of the factor in the promoter, -1000 to +100 bp from the transcription start site

Bound genes, continued:
DHX29 DHX30 DHX32 DHX33 DHX34 DHX35 DHX36 DHX37 DHX38 DHX40 DHX57 DHX58 DHX8 DHX9 DIABLO DIAPH1 DIAPH1-AS1 DIAPH2 DIAPH2-AS1 DIAPH3 DIAPH3-AS1 DICER1 DICER1-AS1 DIDO1 DIMT1
DIMT1P1 DIO1 DIO2 DIO2-AS1 DIO3 DIO3OS DIP2A DIP2B DIP2C DIP2C-AS2 DIPK1A DIPK1B DIPK1C DIPK2A DIRAS1 DIRAS2 DIRC3 DIS3 DIS3L DIS3L-AS1 DIS3L2 DISC1 DISP1 DISP2 DISP3
DIXDC1 DKC1 DKFZP434A062 DKK1 DKK2 DKK3 DKK4 DKKL1 DLAT DLC1 DLD DLEU1-AS1 DLEU2 DLG1 DLG1-AS1 DLG2 DLG3 DLG3-AS1 DLG4 DLG5 DLGAP1 DLGAP1-AS3 DLGAP1-AS6 DLGAP2 DLGAP2-AS1
DLGAP3 DLGAP4 DLGAP4-AS1 DLGAP5 DLK1 DLK2 DLL1 DLL3 DLL4 DLST DLX1 DLX2 DLX2-DT DLX3 DLX4 DLX5 DLX6 DMAC2 DMAC2L DMAP1 DMC1 DMD DMGDH DMKN DMP1-AS1
DMPK DMRT2 DMRT3 DMRTA2 DMTF1 DMTF1-AS1 DMTN DMWD DMXL1 DMXL2 DNA2 DNAAF1 DNAAF10 DNAAF11 DNAAF19 DNAAF2 DNAAF3 DNAAF3-AS1 DNAAF4 DNAAF4-CCPG1 DNAAF5 DNAAF8 DNAAF9 DNAH1 DNAH11
DNAH12 DNAH14 DNAH17 DNAH2 DNAH3 DNAH5 DNAH6 DNAH7 DNAH8 DNAH9 DNAI1 DNAI3 DNAI4 DNAI7 DNAJA1 DNAJA1P1 DNAJA2 DNAJA2-DT DNAJA3 DNAJA4 DNAJA4-DT DNAJB1 DNAJB11 DNAJB12 DNAJB13
DNAJB14 DNAJB2 DNAJB4 DNAJB5 DNAJB5-DT DNAJB5P1 DNAJB6 DNAJB8 DNAJB9 DNAJC1 DNAJC10 DNAJC11 DNAJC12 DNAJC13 DNAJC14 DNAJC16 DNAJC17 DNAJC18 DNAJC19 DNAJC2 DNAJC21 DNAJC22 DNAJC24 DNAJC25 DNAJC25-GNG10
DNAJC27 DNAJC27-AS1 DNAJC28 DNAJC3 DNAJC3-DT DNAJC30 DNAJC4 DNAJC5 DNAJC5B DNAJC6 DNAJC7 DNAJC8 DNAJC9 DNAJC9-AS1 DNAL1 DNAL4 DNASE1 DNASE1L1 DNASE1L2 DNASE1L3 DNASE2 DNASE2B DNER DNHD1 DNLZ
DNM1 DNM1L DNM1P46 DNM2 DNM3 DNMBP DNMT1 DNMT3A DNMT3B DNPEP DNPEP-AS1 DNPH1 DNTTIP1 DNTTIP2 DOC2A DOC2B DOCK1 DOCK10 DOCK11 DOCK2 DOCK3 DOCK4 DOCK5 DOCK6 DOCK7
DOCK7-DT DOCK8 DOCK9 DOHH DOK1 DOK2 DOK3 DOK4 DOK5 DOK6 DOK7 DOLK DOLPP1 DONSON DOP1A DOP1B DORIP1 DOT1L DPAGT1 DPCD DPEP1 DPEP2NB DPF1 DPF2 DPF3
DPH1 DPH2 DPH3 DPH5 DPH5-DT DPH6 DPH6-DT DPH7 DPM1 DPM2 DPM3 DPP10 DPP10-AS1 DPP3 DPP4 DPP7 DPP8 DPP9 DPPA2 DPPA3P12 DPPA4 DPY19L1 DPY19L2 DPY19L2P1 DPY19L2P2
DPY19L2P3 DPY19L2P4 DPY19L3 DPY19L3-DT DPY19L4 DPY30 DPYD DPYS DPYSL2 DPYSL3 DPYSL4 DPYSL5 DQX1 DR1 DRAM1 DRAM2 DRAP1 DRAXIN DRC1 DRC10 DRC11 DRC12 DRC2 DRC3 DRC4
DRC5 DRC7 DRC8 DRC9 DRD1 DRD2 DRD3 DRD4 DRD5 DRG1 DRG2 DRGX DROSHA DSC2 DSCAM-AS1 DSCAML1 DSCC1 DSCR9 DSE DSEL-AS1 DSG2 DSN1 DSP DSP-AS1 DSPP
DST DSTN DSTYK DTD1 DTD2 DTHD1 DTL DTNA DTNA-AS1 DTNB DTNBP1 DTWD1 DTWD2 DTX1 DTX2 DTX3 DTX3L DTX4 DTYMK DUBR DUS1L DUS2 DUS3L DUS4L DUSP1
DUSP10 DUSP11 DUSP12 DUSP13B DUSP14 DUSP15 DUSP16 DUSP18 DUSP19 DUSP2 DUSP21 DUSP22 DUSP23 DUSP28 DUSP29 DUSP3 DUSP4 DUSP5 DUSP6 DUSP7 DUSP8 DUSP9 DUT DUT-AS1 DUTP3
DUX4 DUX4L17 DUXAP1 DUXAP11 DVL1 DVL2 DVL3 DXO DYM DYNC1H1 DYNC1I1 DYNC1I2 DYNC1LI1 DYNC1LI2 DYNC1LI2-DT DYNC2H1 DYNC2I1 DYNC2I2 DYNC2LI1 DYNLL1 DYNLL2 DYNLL2-DT DYNLRB1 DYNLRB2 DYNLT1
DYNLT2 DYNLT2B DYNLT3 DYNLT4 DYNLT5 DYRK1A DYRK1B DYRK2 DYRK3 DYRK3-AS1 DYRK4 DYSF DZANK1 DZIP1 DZIP1L DZIP3 E2F1 E2F2 E2F3 E2F4 E2F5 E2F6 E2F7 E2F8 E4F1
EAF1 EAF2 EAPP EARS2 EBAG9 EBF1 EBF2 EBF3 EBF4 EBI3 EBLN3P EBNA1BP2 EBP EBPL ECD ECE1 ECE1-AS1 ECE2 ECEL1 ECEL1P2 ECH1 ECHDC1 ECHDC2 ECHS1 ECI1
ECI2 ECI2-DT ECM1 ECM2 ECPAS ECSCR ECSIT ECT2 EDA EDA2R EDARADD EDC3 EDC4 EDDM13 EDEM1 EDEM2 EDEM3 EDF1 EDIL3 EDIL3-DT EDN1 EDN2 EDN3 EDNRA EDRF1
EDRF1-DT EEA1 EED EEF1A1 EEF1A1P23 EEF1A1P25 EEF1A1P35 EEF1A1P45 EEF1A2 EEF1AKMT1 EEF1AKMT2 EEF1AKMT3 EEF1B2 EEF1B2P2 EEF1B2P8 EEF1D EEF1DP1 EEF1DP6 EEF1DP8 EEF1E1 EEF1G EEF2 EEF2K EEF2KMT EEFSEC
EEIG1 EEIG2 EEPD1 EFCAB10 EFCAB11 EFCAB13 EFCAB14 EFCAB14-AS1 EFCAB5 EFCAB6 EFCAB6-DT EFCAB7 EFCC1 EFEMP2 EFHB EFHC1 EFHC2 EFHD1 EFHD2 EFL1 EFNA1 EFNA2 EFNA3 EFNA4 EFNA4-EFNA3
EFNA5 EFNB1 EFNB2 EFNB3 EFR3A EFR3B EFS EFTUD2 EGF EGFL7 EGFL8 EGFLAM EGFLAM-AS1 EGFLAM-AS2 EGFLAM-AS5 EGFR EGFR-AS1 EGILA EGLN1 EGLN2 EGLN3 EGOT EGR1 EGR2 EGR3
EGR4 EHBP1 EHBP1-AS1 EHBP1L1 EHD1 EHD2 EHD3 EHD4 EHD4-AS1 EHF EHHADH EHMT1 EHMT2 EI24 EID1 EID2 EID2B EID3 EIF1 EIF1AD EIF1AX EIF1AXP2 EIF1AY EIF1B EIF1P4
EIF1P5 EIF2A EIF2AK1 EIF2AK2 EIF2AK3 EIF2AK3-DT EIF2AK4 EIF2B1 EIF2B2 EIF2B3 EIF2B4 EIF2B5 EIF2D EIF2S1 EIF2S2 EIF2S3 EIF2S3P1 EIF3A EIF3B EIF3D EIF3E EIF3F EIF3G EIF3H EIF3I
EIF3J EIF3J-DT EIF3K EIF3L EIF3M EIF4A1 EIF4A2 EIF4A3 EIF4B EIF4BP8 EIF4E EIF4E1B EIF4E2 EIF4E3 EIF4EBP1 EIF4EBP2 EIF4EBP3 EIF4ENIF1 EIF4EP4 EIF4G1 EIF4G2 EIF4G3 EIF4H EIF5 EIF5A
EIF5A2 EIF5B EIF6 EIPR1 ELAC1 ELAC2 ELANE ELAPOR1 ELAPOR2 ELAVL1 ELAVL2 ELAVL3 ELAVL4 ELF1 ELF2 ELF3 ELF4 ELF5 ELFN1 ELFN1-AS1 ELFN2 ELK1 ELK2AP ELK3 ELK4
ELL ELL2 ELL3 ELMO1 ELMO2 ELMO3 ELMOD1 ELMOD2 ELMOD3 ELN ELN-AS1 ELOA ELOA-AS1 ELOA2 ELOB ELOC ELOCP18 ELOF1 ELOVL1 ELOVL2 ELOVL2-AS1 ELOVL3 ELOVL4 ELOVL5 ELOVL6
ELOVL7 ELP1 ELP2 ELP3 ELP4 ELP4-AS1 ELP5 ELP6 ELSPBP1 EMB EMBP1 EMC1 EMC1-AS1 EMC10 EMC2 EMC3 EMC4 EMC6 EMC7 EMC8 EMC9 EMD EME1 EME2 EMG1
EMG1-1 EMID1 EMILIN1 EMILIN2 EMILIN3 EML1 EML2 EML2-AS1 EML3 EML4 EML4-AS1 EML5 EML6 EMP1 EMP2 EMP3 EMSY EMSY-DT EMX1 EMX2 EMX2OS EN1 EN2 EN2-DT ENAH
ENC1 ENDOD1 ENDOG ENDOU ENDOV ENG ENGASE ENHO ENKD1 ENKUR ENO1 ENO1-AS1 ENO1P3 ENO2 ENO3 ENO4 ENOPH1 ENOSF1 ENOX1 ENOX2 ENPP1 ENPP2 ENPP3 ENPP4 ENPP6
ENPP7 ENSA ENSG00000004866 ENSG00000063587 ENSG00000064489 ENSG00000100101 ENSG00000103472 ENSG00000103832 ENSG00000105793 ENSG00000105889 ENSG00000106540 ENSG00000108516 ENSG00000111671 ENSG00000111780 ENSG00000111850 ENSG00000112541 ENSG00000115239 ENSG00000116957 ENSG00000119812 ENSG00000120341 ENSG00000120709 ENSG00000122043 ENSG00000124224 ENSG00000124593 ENSG00000125514
ENSG00000125695 ENSG00000126861 ENSG00000130703 ENSG00000132204 ENSG00000132832 ENSG00000133961 ENSG00000137843 ENSG00000139323 ENSG00000140650 ENSG00000141858 ENSG00000141979 ENSG00000142539 ENSG00000144455 ENSG00000144785 ENSG00000145075 ENSG00000145391 ENSG00000145979 ENSG00000146147 ENSG00000146521 ENSG00000148362 ENSG00000149557 ENSG00000150526 ENSG00000151067 ENSG00000151327 ENSG00000151611
ENSG00000152926 ENSG00000154874 ENSG00000156273 ENSG00000157021 ENSG00000158169 ENSG00000158747 ENSG00000159216 ENSG00000159239 ENSG00000159247 ENSG00000159712 ENSG00000162840 ENSG00000163156 ENSG00000163602 ENSG00000164053 ENSG00000164393 ENSG00000164616 ENSG00000165121 ENSG00000166272 ENSG00000166848 ENSG00000166984 ENSG00000167774 ENSG00000167807 ENSG00000168852 ENSG00000169084 ENSG00000169093
ENSG00000170919 ENSG00000171570 ENSG00000172014 ENSG00000172186 ENSG00000172912 ENSG00000172974 ENSG00000173366 ENSG00000174403 ENSG00000174840 ENSG00000175170 ENSG00000175779 ENSG00000176124 ENSG00000176222 ENSG00000176654 ENSG00000176659 ENSG00000176700 ENSG00000176912 ENSG00000176933 ENSG00000176998 ENSG00000177337 ENSG00000177418 ENSG00000177447 ENSG00000177738 ENSG00000177770 ENSG00000177822
ENSG00000178636 ENSG00000178734 ENSG00000178882 ENSG00000179038 ENSG00000179082 ENSG00000179141 ENSG00000179277 ENSG00000179362 ENSG00000180071 ENSG00000180385 ENSG00000180389 ENSG00000180867 ENSG00000181135 ENSG00000181222 ENSG00000181227 ENSG00000181355 ENSG00000181741 ENSG00000182057 ENSG00000182109 ENSG00000182257 ENSG00000182621 ENSG00000182912 ENSG00000183148 ENSG00000183308 ENSG00000183514
ENSG00000183586 ENSG00000183674 ENSG00000184012 ENSG00000184068 ENSG00000184220 ENSG00000184414 ENSG00000185087 ENSG00000185168 ENSG00000185960 ENSG00000186184 ENSG00000186301 ENSG00000186369 ENSG00000186448 ENSG00000186493 ENSG00000186854 ENSG00000186940 ENSG00000187534 ENSG00000187653 ENSG00000187695 ENSG00000187999 ENSG00000188002 ENSG00000188086 ENSG00000188185 ENSG00000188223 ENSG00000188280
ENSG00000188365 ENSG00000188459 ENSG00000188477 ENSG00000188707 ENSG00000188850 ENSG00000189423 ENSG00000196085 ENSG00000196096 ENSG00000196266 ENSG00000196295 ENSG00000196605 ENSG00000196741 ENSG00000196826 ENSG00000196951 ENSG00000197099 ENSG00000197182 ENSG00000197376 ENSG00000197445 ENSG00000197536 ENSG00000197582 ENSG00000197670 ENSG00000197692 ENSG00000197912 ENSG00000197943 ENSG00000198106
ENSG00000198211 ENSG00000198923 ENSG00000198948 ENSG00000199218 ENSG00000199730 ENSG00000199831 ENSG00000200084 ENSG00000200304 ENSG00000200475 ENSG00000200488 ENSG00000200895 ENSG00000200966 ENSG00000201533 ENSG00000202093 ENSG00000202216 ENSG00000202249 ENSG00000202344 ENSG00000202360 ENSG00000203307 ENSG00000203321 ENSG00000203363 ENSG00000203414 ENSG00000203441 ENSG00000203497 ENSG00000203546
ENSG00000203706 ENSG00000203709 ENSG00000203761 ENSG00000203804 ENSG00000204055 ENSG00000204060 ENSG00000204121 ENSG00000204183 ENSG00000204352 ENSG00000204429 ENSG00000204528 ENSG00000204529 ENSG00000204670 ENSG00000204685 ENSG00000204709 ENSG00000204791 ENSG00000204860 ENSG00000204872 ENSG00000205018 ENSG00000205105 ENSG00000205361 ENSG00000205412 ENSG00000205414 ENSG00000205433 ENSG00000205464
ENSG00000205534 ENSG00000205622 ENSG00000205625 ENSG00000205794 ENSG00000206120 ENSG00000206145 ENSG00000206417 ENSG00000206549 ENSG00000206828 ENSG00000207922 ENSG00000211676 ENSG00000211678 ENSG00000211829 ENSG00000212127 ENSG00000212572 ENSG00000212978 ENSG00000213016 ENSG00000213025 ENSG00000213026 ENSG00000213036 ENSG00000213045 ENSG00000213060 ENSG00000213076 ENSG00000213089 ENSG00000213104
ENSG00000213108 ENSG00000213118 ENSG00000213122 ENSG00000213126 ENSG00000213137 ENSG00000213148 ENSG00000213160 ENSG00000213204 ENSG00000213228 ENSG00000213297 ENSG00000213301 ENSG00000213310 ENSG00000213376 ENSG00000213430 ENSG00000213438 ENSG00000213526 ENSG00000213530 ENSG00000213590 ENSG00000213650 ENSG00000213704 ENSG00000213711 ENSG00000213755 ENSG00000213761 ENSG00000213763 ENSG00000213786
ENSG00000213877 ENSG00000213885 ENSG00000213888 ENSG00000213904 ENSG00000213946 ENSG00000213981 ENSG00000213999 ENSG00000214031 ENSG00000214035 ENSG00000214051 ENSG00000214077 ENSG00000214089 ENSG00000214106 ENSG00000214111 ENSG00000214121 ENSG00000214145 ENSG00000214189 ENSG00000214264 ENSG00000214265 ENSG00000214288 ENSG00000214289 ENSG00000214347 ENSG00000214369 ENSG00000214439 ENSG00000214455
ENSG00000214533 ENSG00000214534 ENSG00000214546 ENSG00000214559 ENSG00000214646 ENSG00000214669 ENSG00000214772 ENSG00000214796 ENSG00000214826 ENSG00000214900 ENSG00000214975 ENSG00000214999 ENSG00000215006 ENSG00000215067 ENSG00000215105 ENSG00000215146 ENSG00000215154 ENSG00000215158 ENSG00000215177 ENSG00000215237 ENSG00000215286 ENSG00000215296 ENSG00000215351 ENSG00000215440 ENSG00000215447
ENSG00000215448 ENSG00000215464 ENSG00000215483 ENSG00000215486 ENSG00000215785 ENSG00000215790 ENSG00000215838 ENSG00000215864 ENSG00000215878 ENSG00000215900 ENSG00000215905 ENSG00000216331 ENSG00000216378 ENSG00000216425 ENSG00000216519 ENSG00000216523 ENSG00000216621 ENSG00000216657 ENSG00000216775 ENSG00000217041 ENSG00000217078 ENSG00000217094 ENSG00000217120 ENSG00000217159 ENSG00000217372
ENSG00000217404 ENSG00000217416 ENSG00000217539 ENSG00000217566 ENSG00000217643 ENSG00000217801 ENSG00000217825 ENSG00000217862 ENSG00000218173 ENSG00000218180 ENSG00000218198 ENSG00000218213 ENSG00000218261 ENSG00000218512 ENSG00000218574 ENSG00000218586 ENSG00000218617 ENSG00000218725 ENSG00000218792 ENSG00000218793 ENSG00000218976 ENSG00000219095 ENSG00000219222 ENSG00000219491 ENSG00000219532
ENSG00000219653 ENSG00000219666 ENSG00000219669 ENSG00000219986 ENSG00000219992 ENSG00000219993 ENSG00000220139 ENSG00000220204 ENSG00000220377 ENSG00000220378 ENSG00000220412 ENSG00000220745 ENSG00000220804 ENSG00000220960 ENSG00000221031 ENSG00000221406 ENSG00000221514 ENSG00000221562 ENSG00000221879 ENSG00000221990 ENSG00000222439 ENSG00000222448 ENSG00000222449 ENSG00000222515 ENSG00000222974
ENSG00000223349 ENSG00000223396 ENSG00000223398 ENSG00000223401 ENSG00000223458 ENSG00000223473 ENSG00000223475 ENSG00000223478 ENSG00000223479 ENSG00000223485 ENSG00000223488 ENSG00000223495 ENSG00000223503 ENSG00000223505 ENSG00000223508 ENSG00000223509 ENSG00000223514 ENSG00000223546 ENSG00000223558 ENSG00000223559 ENSG00000223612 ENSG00000223635 ENSG00000223650 ENSG00000223653 ENSG00000223672
ENSG00000223679 ENSG00000223714 ENSG00000223715 ENSG00000223716 ENSG00000223721 ENSG00000223725 ENSG00000223734 ENSG00000223741 ENSG00000223745 ENSG00000223749 ENSG00000223768 ENSG00000223774 ENSG00000223782 ENSG00000223791 ENSG00000223797 ENSG00000223799 ENSG00000223812 ENSG00000223813 ENSG00000223847 ENSG00000223866 ENSG00000223899 ENSG00000223908 ENSG00000223928 ENSG00000223935 ENSG00000223951
ENSG00000223984 ENSG00000224012 ENSG00000224032 ENSG00000224043 ENSG00000224063 ENSG00000224079 ENSG00000224086 ENSG00000224110 ENSG00000224157 ENSG00000224167 ENSG00000224220 ENSG00000224224 ENSG00000224238 ENSG00000224260 ENSG00000224311 ENSG00000224312 ENSG00000224318 ENSG00000224321 ENSG00000224344 ENSG00000224358 ENSG00000224361 ENSG00000224366 ENSG00000224367 ENSG00000224407 ENSG00000224411
ENSG00000224412 ENSG00000224415 ENSG00000224418 ENSG00000224426 ENSG00000224441 ENSG00000224463 ENSG00000224467 ENSG00000224490 ENSG00000224497 ENSG00000224505 ENSG00000224547 ENSG00000224579 ENSG00000224614 ENSG00000224616 ENSG00000224620 ENSG00000224637 ENSG00000224647 ENSG00000224662 ENSG00000224666 ENSG00000224671 ENSG00000224680 ENSG00000224719 ENSG00000224727 ENSG00000224730 ENSG00000224758
ENSG00000224786 ENSG00000224851 ENSG00000224896 ENSG00000224897 ENSG00000224908 ENSG00000224916 ENSG00000224988 ENSG00000225039 ENSG00000225046 ENSG00000225078 ENSG00000225098 ENSG00000225122 ENSG00000225138 ENSG00000225165 ENSG00000225167 ENSG00000225173 ENSG00000225185 ENSG00000225193 ENSG00000225205 ENSG00000225216 ENSG00000225259 ENSG00000225264 ENSG00000225292 ENSG00000225297 ENSG00000225302
ENSG00000225329 ENSG00000225336 ENSG00000225365 ENSG00000225370 ENSG00000225398 ENSG00000225402 ENSG00000225407 ENSG00000225416 ENSG00000225422 ENSG00000225442 ENSG00000225446 ENSG00000225505 ENSG00000225506 ENSG00000225507 ENSG00000225510 ENSG00000225511 ENSG00000225513 ENSG00000225640 ENSG00000225642 ENSG00000225675 ENSG00000225727 ENSG00000225742 ENSG00000225746 ENSG00000225760 ENSG00000225762
ENSG00000225774 ENSG00000225779 ENSG00000225787 ENSG00000225806 ENSG00000225808 ENSG00000225813 ENSG00000225832 ENSG00000225850 ENSG00000225857 ENSG00000225864 ENSG00000225880 ENSG00000225905 ENSG00000225914 ENSG00000225920 ENSG00000225935 ENSG00000225938 ENSG00000225969 ENSG00000225975 ENSG00000225978 ENSG00000225979 ENSG00000225981 ENSG00000226030 ENSG00000226048 ENSG00000226054 ENSG00000226067
ENSG00000226074 ENSG00000226133 ENSG00000226149 ENSG00000226161 ENSG00000226191 ENSG00000226193 ENSG00000226200 ENSG00000226212 ENSG00000226213 ENSG00000226239 ENSG00000226240 ENSG00000226242 ENSG00000226261 ENSG00000226273 ENSG00000226314 ENSG00000226329 ENSG00000226330 ENSG00000226355 ENSG00000226386 ENSG00000226390 ENSG00000226419 ENSG00000226435 ENSG00000226440 ENSG00000226441 ENSG00000226443
ENSG00000226445 ENSG00000226472 ENSG00000226499 ENSG00000226507 ENSG00000226510 ENSG00000226519 ENSG00000226522 ENSG00000226553 ENSG00000226570 ENSG00000226580 ENSG00000226604 ENSG00000226608 ENSG00000226644 ENSG00000226652 ENSG00000226659 ENSG00000226668 ENSG00000226670 ENSG00000226747 ENSG00000226756 ENSG00000226767 ENSG00000226773 ENSG00000226783 ENSG00000226803 ENSG00000226819 ENSG00000226822
ENSG00000226840 ENSG00000226853 ENSG00000226856 ENSG00000226864 ENSG00000226875 ENSG00000226886 ENSG00000226900 ENSG00000226912 ENSG00000226944 ENSG00000226952 ENSG00000226954 ENSG00000226964 ENSG00000226965 ENSG00000226968 ENSG00000227008 ENSG00000227014 ENSG00000227028 ENSG00000227036 ENSG00000227038 ENSG00000227068 ENSG00000227072 ENSG00000227078 ENSG00000227110 ENSG00000227141 ENSG00000227160
ENSG00000227163 ENSG00000227175 ENSG00000227176 ENSG00000227177 ENSG00000227179 ENSG00000227195 ENSG00000227201 ENSG00000227205 ENSG00000227227 ENSG00000227243 ENSG00000227245 ENSG00000227248 ENSG00000227262 ENSG00000227304 ENSG00000227383 ENSG00000227397 ENSG00000227398 ENSG00000227406 ENSG00000227413 ENSG00000227438 ENSG00000227454 ENSG00000227468 ENSG00000227482 ENSG00000227486 ENSG00000227492
ENSG00000227508 ENSG00000227509 ENSG00000227540 ENSG00000227543 ENSG00000227589 ENSG00000227634 ENSG00000227671 ENSG00000227682 ENSG00000227702 ENSG00000227706 ENSG00000227710 ENSG00000227722 ENSG00000227725 ENSG00000227745 ENSG00000227766 ENSG00000227775 ENSG00000227790 ENSG00000227799 ENSG00000227803 ENSG00000227813 ENSG00000227814 ENSG00000227832 ENSG00000227835 ENSG00000227838 ENSG00000227893
ENSG00000227907 ENSG00000227910 ENSG00000227925 ENSG00000227938 ENSG00000227946 ENSG00000227953 ENSG00000227959 ENSG00000228007 ENSG00000228015 ENSG00000228027 ENSG00000228043 ENSG00000228044 ENSG00000228065 ENSG00000228111 ENSG00000228134 ENSG00000228144 ENSG00000228169 ENSG00000228175 ENSG00000228201 ENSG00000228236 ENSG00000228238 ENSG00000228242 ENSG00000228252 ENSG00000228261 ENSG00000228262
ENSG00000228265 ENSG00000228274 ENSG00000228275 ENSG00000228288 ENSG00000228289 ENSG00000228293 ENSG00000228322 ENSG00000228323 ENSG00000228327 ENSG00000228328 ENSG00000228340 ENSG00000228350 ENSG00000228393 ENSG00000228404 ENSG00000228420 ENSG00000228432 ENSG00000228450 ENSG00000228459 ENSG00000228481 ENSG00000228485 ENSG00000228506 ENSG00000228507 ENSG00000228512 ENSG00000228589 ENSG00000228590
ENSG00000228616 ENSG00000228620 ENSG00000228624 ENSG00000228626 ENSG00000228643 ENSG00000228667 ENSG00000228687 ENSG00000228700 ENSG00000228702 ENSG00000228709 ENSG00000228737 ENSG00000228750 ENSG00000228757 ENSG00000228782 ENSG00000228791 ENSG00000228801 ENSG00000228814 ENSG00000228816 ENSG00000228825 ENSG00000228839 ENSG00000228848 ENSG00000228903 ENSG00000228917 ENSG00000228918 ENSG00000228933
ENSG00000228938 ENSG00000228943 ENSG00000228953 ENSG00000228956 ENSG00000228958 ENSG00000229017 ENSG00000229046 ENSG00000229048 ENSG00000229052 ENSG00000229068 ENSG00000229083 ENSG00000229112 ENSG00000229140 ENSG00000229143 ENSG00000229167 ENSG00000229204 ENSG00000229228 ENSG00000229249 ENSG00000229251 ENSG00000229273 ENSG00000229276 ENSG00000229282 ENSG00000229289 ENSG00000229291 ENSG00000229334
ENSG00000229345 ENSG00000229386 ENSG00000229388 ENSG00000229400 ENSG00000229401 ENSG00000229407 ENSG00000229421 ENSG00000229437 ENSG00000229447 ENSG00000229473 ENSG00000229498 ENSG00000229539 ENSG00000229582 ENSG00000229590 ENSG00000229609 ENSG00000229625 ENSG00000229647 ENSG00000229652 ENSG00000229666 ENSG00000229694 ENSG00000229703 ENSG00000229715 ENSG00000229751 ENSG00000229766 ENSG00000229782
ENSG00000229786 ENSG00000229792 ENSG00000229815 ENSG00000229830 ENSG00000229858 ENSG00000229862 ENSG00000229921 ENSG00000229922 ENSG00000229927 ENSG00000229931 ENSG00000229947 ENSG00000229970 ENSG00000229989 ENSG00000230003 ENSG00000230021 ENSG00000230030 ENSG00000230061 ENSG00000230084 ENSG00000230091 ENSG00000230092 ENSG00000230098 ENSG00000230104 ENSG00000230121 ENSG00000230124 ENSG00000230138
ENSG00000230140 ENSG00000230157 ENSG00000230166 ENSG00000230185 ENSG00000230216 ENSG00000230290 ENSG00000230300 ENSG00000230309 ENSG00000230310 ENSG00000230313 ENSG00000230322 ENSG00000230337 ENSG00000230355 ENSG00000230375 ENSG00000230385 ENSG00000230400 ENSG00000230415 ENSG00000230428 ENSG00000230438 ENSG00000230457 ENSG00000230477 ENSG00000230482 ENSG00000230500 ENSG00000230515 ENSG00000230521
ENSG00000230525 ENSG00000230530 ENSG00000230551 ENSG00000230555 ENSG00000230570 ENSG00000230585 ENSG00000230593 ENSG00000230621 ENSG00000230630 ENSG00000230641 ENSG00000230658 ENSG00000230690 ENSG00000230695 ENSG00000230710 ENSG00000230729 ENSG00000230731 ENSG00000230739 ENSG00000230821 ENSG00000230832 ENSG00000230834 ENSG00000230866 ENSG00000230882 ENSG00000230910 ENSG00000230918 ENSG00000230946
ENSG00000230955 ENSG00000230980 ENSG00000230990 ENSG00000230992 ENSG00000230997 ENSG00000231011 ENSG00000231027 ENSG00000231032 ENSG00000231079 ENSG00000231113 ENSG00000231124 ENSG00000231147 ENSG00000231150 ENSG00000231154 ENSG00000231160 ENSG00000231169 ENSG00000231170 ENSG00000231187 ENSG00000231188 ENSG00000231196 ENSG00000231207 ENSG00000231210 ENSG00000231222 ENSG00000231276 ENSG00000231294
ENSG00000231304 ENSG00000231369 ENSG00000231392 ENSG00000231397 ENSG00000231417 ENSG00000231424 ENSG00000231441 ENSG00000231471 ENSG00000231529 ENSG00000231536 ENSG00000231544 ENSG00000231547 ENSG00000231566 ENSG00000231584 ENSG00000231599 ENSG00000231600 ENSG00000231703 ENSG00000231711 ENSG00000231715 ENSG00000231726 ENSG00000231728 ENSG00000231743 ENSG00000231744 ENSG00000231747 ENSG00000231764
ENSG00000231770 ENSG00000231793 ENSG00000231799 ENSG00000231802 ENSG00000231808 ENSG00000231840 ENSG00000231841 ENSG00000231856 ENSG00000231881 ENSG00000231909 ENSG00000231916 ENSG00000231920 ENSG00000231961 ENSG00000231978 ENSG00000231991 ENSG00000232022 ENSG00000232044 ENSG00000232046 ENSG00000232057 ENSG00000232065 ENSG00000232068 ENSG00000232096 ENSG00000232098 ENSG00000232104 ENSG00000232105
ENSG00000232114 ENSG00000232117 ENSG00000232118 ENSG00000232121 ENSG00000232167 ENSG00000232174 ENSG00000232175 ENSG00000232185 ENSG00000232202 ENSG00000232208 ENSG00000232212 ENSG00000232238 ENSG00000232298 ENSG00000232342 ENSG00000232352 ENSG00000232412 ENSG00000232445 ENSG00000232455 ENSG00000232465 ENSG00000232480 ENSG00000232486 ENSG00000232498 ENSG00000232504 ENSG00000232546 ENSG00000232599
ENSG00000232608 ENSG00000232663 ENSG00000232702 ENSG00000232725 ENSG00000232743 ENSG00000232756 ENSG00000232768 ENSG00000232783 ENSG00000232787 ENSG00000232807 ENSG00000232848 ENSG00000232849 ENSG00000232855 ENSG00000232874 ENSG00000232879 ENSG00000232903 ENSG00000232909 ENSG00000232912 ENSG00000232947 ENSG00000232963 ENSG00000232983 ENSG00000233008 ENSG00000233028 ENSG00000233038 ENSG00000233058
ENSG00000233070 ENSG00000233081 ENSG00000233098 ENSG00000233108 ENSG00000233109 ENSG00000233117 ENSG00000233124 ENSG00000233143 ENSG00000233170 ENSG00000233203 ENSG00000233225 ENSG00000233236 ENSG00000233243 ENSG00000233246 ENSG00000233255 ENSG00000233275 ENSG00000233299 ENSG00000233318 ENSG00000233352 ENSG00000233387 ENSG00000233396 ENSG00000233410 ENSG00000233440 ENSG00000233456 ENSG00000233483
ENSG00000233487 ENSG00000233491 ENSG00000233492 ENSG00000233509 ENSG00000233516 ENSG00000233529 ENSG00000233531 ENSG00000233547 ENSG00000233575 ENSG00000233581 ENSG00000233609 ENSG00000233613 ENSG00000233639 ENSG00000233643 ENSG00000233656 ENSG00000233659 ENSG00000233664 ENSG00000233672 ENSG00000233684 ENSG00000233695 ENSG00000233720 ENSG00000233723 ENSG00000233730 ENSG00000233766 ENSG00000233778
ENSG00000233780 ENSG00000233797 ENSG00000233806 ENSG00000233825 ENSG00000233836 ENSG00000233847 ENSG00000233858 ENSG00000233860 ENSG00000233871 ENSG00000233902 ENSG00000233937 ENSG00000233974 ENSG00000233975 ENSG00000234036 ENSG00000234041 ENSG00000234060 ENSG00000234062 ENSG00000234076 ENSG00000234117 ENSG00000234142 ENSG00000234174 ENSG00000234177 ENSG00000234193 ENSG00000234219 ENSG00000234233
ENSG00000234261 ENSG00000234274 ENSG00000234279 ENSG00000234283 ENSG00000234311 ENSG00000234336 ENSG00000234350 ENSG00000234476 ENSG00000234477 ENSG00000234494 ENSG00000234502 ENSG00000234509 ENSG00000234521 ENSG00000234535 ENSG00000234548 ENSG00000234569 ENSG00000234571 ENSG00000234614 ENSG00000234617 ENSG00000234626 ENSG00000234627 ENSG00000234636 ENSG00000234678 ENSG00000234680 ENSG00000234683
ENSG00000234685 ENSG00000234688 ENSG00000234689 ENSG00000234690 ENSG00000234695 ENSG00000234699 ENSG00000234721 ENSG00000234758 ENSG00000234775 ENSG00000234784 ENSG00000234789 ENSG00000234811 ENSG00000234814 ENSG00000234816 ENSG00000234832 ENSG00000234890 ENSG00000234925 ENSG00000234927 ENSG00000234928 ENSG00000234961 ENSG00000234967 ENSG00000235008 ENSG00000235010 ENSG00000235013 ENSG00000235021
ENSG00000235035 ENSG00000235042 ENSG00000235045 ENSG00000235050 ENSG00000235051 ENSG00000235058 ENSG00000235083 ENSG00000235084 ENSG00000235088 ENSG00000235102 ENSG00000235121 ENSG00000235141 ENSG00000235151 ENSG00000235159 ENSG00000235182 ENSG00000235189 ENSG00000235200 ENSG00000235214 ENSG00000235224 ENSG00000235237 ENSG00000235243 ENSG00000235280 ENSG00000235285 ENSG00000235303 ENSG00000235338
ENSG00000235354 ENSG00000235357 ENSG00000235361 ENSG00000235363 ENSG00000235371 ENSG00000235382 ENSG00000235408 ENSG00000235420 ENSG00000235497 ENSG00000235501 ENSG00000235510 ENSG00000235513 ENSG00000235549 ENSG00000235586 ENSG00000235595 ENSG00000235636 ENSG00000235645 ENSG00000235647 ENSG00000235663 ENSG00000235679 ENSG00000235681 ENSG00000235685 ENSG00000235689 ENSG00000235695 ENSG00000235734
ENSG00000235763 ENSG00000235782 ENSG00000235790 ENSG00000235848 ENSG00000235888 ENSG00000235910 ENSG00000235911 ENSG00000235924 ENSG00000235943 ENSG00000235944 ENSG00000235957 ENSG00000235988 ENSG00000236008 ENSG00000236021 ENSG00000236068 ENSG00000236085 ENSG00000236086 ENSG00000236094 ENSG00000236105 ENSG00000236107 ENSG00000236123 ENSG00000236146 ENSG00000236153 ENSG00000236156 ENSG00000236164
ENSG00000236182 ENSG00000236200 ENSG00000236235 ENSG00000236248 ENSG00000236255 ENSG00000236269 ENSG00000236278 ENSG00000236292 ENSG00000236307 ENSG00000236318 ENSG00000236333 ENSG00000236347 ENSG00000236352 ENSG00000236355 ENSG00000236382 ENSG00000236439 ENSG00000236456 ENSG00000236480 ENSG00000236504 ENSG00000236508 ENSG00000236514 ENSG00000236519 ENSG00000236527 ENSG00000236533 ENSG00000236555
ENSG00000236580 ENSG00000236591 ENSG00000236617 ENSG00000236636 ENSG00000236643 ENSG00000236658 ENSG00000236677 ENSG00000236750 ENSG00000236751 ENSG00000236773 ENSG00000236807 ENSG00000236816 ENSG00000236857 ENSG00000236888 ENSG00000236894 ENSG00000236908 ENSG00000236939 ENSG00000236993 ENSG00000237004 ENSG00000237021 ENSG00000237027 ENSG00000237054 ENSG00000237073 ENSG00000237074 ENSG00000237092
ENSG00000237094 ENSG00000237126 ENSG00000237137 ENSG00000237138 ENSG00000237158 ENSG00000237163 ENSG00000237166 ENSG00000237170 ENSG00000237193 ENSG00000237234 ENSG00000237259 ENSG00000237263 ENSG00000237265 ENSG00000237268 ENSG00000237276 ENSG00000237279 ENSG00000237298 ENSG00000237301 ENSG00000237331 ENSG00000237352 ENSG00000237373 ENSG00000237380 ENSG00000237436 ENSG00000237438 ENSG00000237460
ENSG00000237493 ENSG00000237494 ENSG00000237499 ENSG00000237517 ENSG00000237525 ENSG00000237557 ENSG00000237590 ENSG00000237609 ENSG00000237637 ENSG00000237655 ENSG00000237687 ENSG00000237705 ENSG00000237728 ENSG00000237753 ENSG00000237775 ENSG00000237786 ENSG00000237797 ENSG00000237831 ENSG00000237835 ENSG00000237854 ENSG00000237863 ENSG00000237864 ENSG00000237875 ENSG00000237879 ENSG00000237887
ENSG00000237892 ENSG00000237923 ENSG00000237938 ENSG00000237939 ENSG00000237945 ENSG00000237964 ENSG00000237971 ENSG00000237974 ENSG00000237978 ENSG00000237980 ENSG00000238018 ENSG00000238021 ENSG00000238038 ENSG00000238045 ENSG00000238058 ENSG00000238092 ENSG00000238108 ENSG00000238123 ENSG00000238132 ENSG00000238164 ENSG00000238166 ENSG00000238221 ENSG00000238224 ENSG00000238266 ENSG00000238279
